Organism: Arabidopsis thaliana
Source: Gene Ontology annotations
Aspect: biological process
Evidence codes: IDA direct assay

Genes annotated directly (8):
- AT1G24040 (Acyl-CoA N-acyltransferases (NAT) superfamily protein): involved in, IDA PMID:32633465
- AT1G26220 (Acyl-CoA N-acyltransferases (NAT) superfamily protein): involved in, IDA PMID:32633465
- AT1G72030 (Acyl-CoA N-acyltransferases (NAT) superfamily protein): involved in, IDA PMID:32633465
- AT2G06025 (Acyl-CoA N-acyltransferases (NAT) superfamily protein): involved in, IDA PMID:32633465
- AT2G39000 (Acyl-CoA N-acyltransferases (NAT) superfamily protein): involved in, IDA PMID:32633465
- AT4G19985 (Acyl-CoA N-acyltransferases (NAT) superfamily protein): involved in, IDA PMID:32633465
- AT4G28030 (Acyl-CoA N-acyltransferases (NAT) superfamily protein): involved in, IDA PMID:32633465
- NSI (nuclear shuttle interacting): involved in, IDA PMID:32633465

GO term: peptidyl-lysine acetylation
The acetylation of peptidyl-lysine.
Identifier: GO:0018394
Parent terms: is a protein acetylation; is a peptidyl-lysine modification
